OLLL
Caenorhabditis elegans, WormBase anatomy annotations

Lateral outer labial neurons

Identifier: WBbt:0004445
Parent terms: is a head neuron; is a OLL; part of anterior ganglion (post); part of OL lateral left sensillum

Genes expressed here (46):
- nphp-1 (Nephrocystin-1-like protein): WBPaper00024994 | enriched, WBPaper00061340; WBPaper00065841
- lim-7 (LIM/homeobox protein lim-7): WBPaper00060123 | enriched, WBPaper00061340; WBPaper00065841
- vab-3 (Paired box protein 6 homolog): WBPaper00044482 | enriched, WBPaper00061340; WBPaper00065841
- osm-6 (Intraflagellar transport protein 52 C-terminal domain-containing protein): WBPaper00002980 | enriched, WBPaper00061340; WBPaper00065841
- unc-9 (Innexin;Innexin unc-9): WBPaper00034741
- lgc-38 (Gamma-aminobutyric acid receptor subunit beta): WBPaper00050266
- hecw-1 (E3 ubiquitin-protein ligase hecw-1): WBPaper00040442 | enriched, WBPaper00065841 | uncertain, WBPaper00044287
- unc-103 (Cyclic nucleotide-binding domain-containing protein;Potassium voltage-gated channel unc-103): WBPaper00027020 | enriched, WBPaper00061340
- srh-62 (Serpentine Receptor, class H): WBPaper00053510
- acr-5 (Acetylcholine receptor subunit alpha-type acr-5): WBPaper00060815 | enriched, WBPaper00065841
- madd-4 (Protein madd-4): WBPaper00040335 | enriched, WBPaper00061340
- sox-2 (HMG box domain-containing protein;Transcription factor sox-2): WBPaper00047042; WBPaper00048517 | enriched, WBPaper00061340; WBPaper00065841
- nphp-4 (uncharacterized protein): WBPaper00024994 | enriched, WBPaper00065841
- che-13 (Intraflagellar transport protein che-13): WBPaper00005786 | enriched, WBPaper00061340; WBPaper00065841
- tub-1 (Tubby protein homolog 1): WBPaper00025051 | uncertain, WBPaper00026699
- C33A12.4 (TFIP11): WBPaper00024994 | enriched, WBPaper00061340; WBPaper00065841
- ser-2 (G-protein coupled receptors family 1 profile domain-containing protein;Tyramine receptor Ser-2): WBPaper00006180; WBPaper00060815 | enriched, WBPaper00065841
- sax-7 (Fibronectin type-III domain-containing protein;Neuroglian): uncertain
- alr-1 (Homeobox ARX homolog alr-1): WBPaper00060123 | enriched, WBPaper00061340
- jbts-14 (Transmembrane protein 237 homolog): WBPaper00024994 | enriched, WBPaper00061340
- sru-12 (Serpentine Receptor, class U): WBPaper00053510
- unc-5 (Netrin receptor unc-5): WBPaper00003924
- dylt-2 (Tctex1 domain-containing protein 2): WBPaper00025051 | enriched, WBPaper00061340
- bbs-5 (BBSome complex member bbs-5): WBPaper00013451 | enriched, WBPaper00061340; WBPaper00065841
- lin-41 (Protein lin-41): WBPaper00061922
- clc-6 (Clc-like protein): WBPaper00024994 | enriched, WBPaper00061340
- che-2 (WD_REPEATS_REGION domain-containing protein): WBPaper00003761 | enriched, WBPaper00065841
- asic-2 (Degenerin-like protein asic-2): WBPaper00053550
- lgc-41 (Ligand-Gated ion Channel): WBPaper00064696
- arl-6 (ADP-ribosylation factor-like protein 6): WBPaper00024444
- pdfr-1 (Calcitonin receptor-like protein 1): WBPaper00041718
- ace-1 (Acetylcholinesterase 1): WBPaper00003620 | enriched, WBPaper00065841
- ceh-32 (Homeobox protein ceh-32): WBPaper00060123 | enriched, WBPaper00061340; WBPaper00065841
- arl-13 (ADP-ribosylation factor-like protein 13B): WBPaper00024444 | enriched, WBPaper00061340
- coel-1 (Tubulin-specific chaperone cofactor E-like protein): WBPaper00044287
- osm-5 (Intraflagellar transport protein 88 homolog): WBPaper00004603 | enriched, WBPaper00061340; WBPaper00065841
- unc-47 (Vesicular GABA transporter): uncertain, WBPaper00050266
- sri-1 (Serpentine Receptor, class H): WBPaper00053510; WBPaper00060815
- dop-6 (G-protein coupled receptors family 1 profile domain-containing protein): WBPaper00036375; WBPaper00060815
- unc-7 (Innexin;Innexin unc-7): WBPaper00034741
- exc-7 (RRM domain-containing protein): WBPaper00058767 | enriched, WBPaper00061340
- goa-1 (Guanine nucleotide-binding protein G(o) subunit alpha): WBPaper00002141
- oig-1 (Immunoglobulin domain-containing protein oig-1): uncertain
- flp-3 (TPLGTMRF-amide): WBPaper00003889
- eat-4 (Major facilitator superfamily (MFS) profile domain-containing protein;putative vesicular glutamate transporter eat-4): WBPaper00003349; WBPaper00044482 | enriched, WBPaper00061340; WBPaper00065841
- grd-8 (Ground-like domain-containing protein): WBPaper00028754

Genes expressed here: WBPaper00060815 (4):
- arrd-4 (Arrestin C-terminal-like domain-containing protein)
- dhc-3 (Dynein Heavy Chain)
- ocr-2 (Ion transport domain-containing protein)
- odr-2 (Homolog of Odr-2 (Two);Protein quiver;Protein sleepless)

Genes expressed here: WBPaper00036375 (9):
egl-3 let-756 myrf-1 uig-1 paqr-1 idpp-1 ric-4 casy-1 atg-18

Genes expressed here: WBPaper00060123 (15):
ceh-100, ceh-18, ceh-21, ceh-30, ceh-38, ceh-39, ceh-41, ceh-44, ceh-48, ceh-58, ceh-74, ceh-82, ceh-88, ceh-89, nsy-7

Genes expressed here: enriched, WBPaper00061340; WBPaper00065841 (89):
- acr-8 (AcetylCholine Receptor)
- B0207.2 (uncharacterized protein)
- bbs-1 (BBSome complex member BBS1)
- bbs-2 (BBSome complex member bbs-2)
- bbs-4 (BBSome complex member bbs-4)
- bbs-8 (Tetratricopeptide repeat protein 8)
- bbs-9 (Protein pthb1 homolog)
- C01G5.25 (uncharacterized protein)
- C14A11.5 (Death domain-containing protein)
- C37A5.11 (Very-long-chain 3-oxoacyl-CoA synthase)
- C40H5.2 (EGF-like domain-containing protein)
- C45G9.14 (uncharacterized protein)
- C56E10.3 (Coiled-coil domain-containing protein 96)
- che-11 (WD_REPEATS_REGION domain-containing protein)
- che-3 (Cytoplasmic dynein 2 heavy chain 1)
- cutl-15 (ZP domain-containing protein)
- D1022.9 (uncharacterized protein)
- daf-10 (Intraflagellar transport protein 122 homolog)
- dgk-5 (Diacylglycerol kinase;Putative diacylglycerol kinase K06A1.6)
- dmsr-3 (G-protein coupled receptors family 1 profile domain-containing protein)
- dop-4 (Dopamine receptor 4)
- dyf-1 (Tetratricopeptide repeat protein 30 homolog)
- dyf-13 (Intraflagellar transport protein 56 homolog)
- dyf-18 (Protein kinase domain-containing protein)
- dyf-3 (Clusterin-associated protein 1 homolog)
- dyf-6 (Intraflagellar transport protein 46 homolog)
- E04F6.10 (uncharacterized protein)
- ets-5 (ETS domain-containing protein;ETS domain-containing transcription factor ets-5)
- F13D12.8 (Col_cuticle_N domain-containing protein)
- F13E6.2 (Adenylate kinase isoenzyme 5)
- F14B6.2 (Lactamase_B domain-containing protein)
- F16C3.3 (TPX2 domain-containing protein)
- F31D4.8 (MATH domain-containing protein)
- F32B4.5 (KCTD8/12/16 H1 domain-containing protein)
- F41G4.7 (uncharacterized protein)
- F49E12.8 (Protein phosphatase inhibitor 2)
- F58H7.1 (Fibronectin type-III domain-containing protein)
- F59F3.6 (Potassium channel tetramerization-type BTB domain-containing protein)
- gar-1 (G-protein coupled receptors family 1 profile domain-containing protein;putative muscarinic acetylcholine receptor gar-1)
- gasr-8 (uncharacterized protein)
- gbb-2 (Gamma-aminobutyric acid type B receptor subunit 2)
- glb-16 (GLOBIN domain-containing protein)
- glb-6 (Globin-like protein 6)
- glna-3 (Putative glutaminase 3)
- gnrr-6 (G-protein coupled receptors family 1 profile domain-containing protein)
- ift-139 (Tetratricopeptide repeat protein 21 homolog)
- ift-20 (Intraflagellar transport protein 20 homolog)
- ift-81 (Intraflagellar transport protein 81 homolog)
- ifta-1 (Anaphase-promoting complex subunit 4-like WD40 domain-containing protein)
- ifta-2 (Intraflagellar transport associated protein 2)
- inx-1 (Innexin)
- K03H6.5 (G-protein coupled receptors family 1 profile domain-containing protein)
- K04C2.7 (Polyprenol reductase)
- K09H11.6 (MARVEL domain-containing protein)
- kcnl-4 (Calmodulin-binding domain-containing protein)
- lag-2 (Protein lag-2)
- lev-1 (Acetylcholine receptor subunit beta-type lev-1)
- lgc-20 (Neurotransmitter-gated ion-channel ligand-binding domain-containing protein)
- lron-5 (LRRCT domain-containing protein)
- M110.8 (Neural_ProG_Cyt domain-containing protein;Protein ORF59)
- mks-3 (Meckelin)
- mks-5 (Protein fantom)
- nlp-66 (Neuropeptide-Like Protein)
- nssp-35 (Activin_recp domain-containing protein)
- nssp-88 (Neuropeptide-Like Protein)
- osm-1 (Intraflagellar transport protein osm-1)
- osm-12 (BBSome complex member bbs-7)
- osta-1 (Organic solute transporter alpha-like protein 1)
- R11G1.1 (EGF-like domain-containing protein)
- R11G10.3 (Serpentine Receptor, class Z)
- rab-28 (Ras-related protein Rab-28)
- srt-69 (Serpentine Receptor, class T)
- sto-5 (Band 7 domain-containing protein)
- syd-1 (Rho GTPase-activating protein syd-1)
- T05C12.11 (uncharacterized protein)
- T15B7.15 (GRIP domain-containing protein)
- tbx-2 (T-box protein 2)
- twnk-1 (SF4 helicase domain-containing protein)
- unc-80 (Protein unc-80)
- W05B10.6 (M247R)
- wdr-60 (WD Repeat protein)
- Y15E3A.3 (RING-type E3 ubiquitin transferase)
- Y34B4A.4 (Rap guanine nucleotide exchange factor 1;Ras-GEF domain-containing protein)
- Y45G5AM.6 (Activin_recp domain-containing protein;Protein sleepless)
- Y51H7BR.8 (ABC transporter permease)
- Y97E10AL.1 (Protein stum homolog)
- ZC13.2 (uncharacterized protein)
- zchc-1A (Zinc finger C2HC domain-containing protein zchc-1A)
- ZK1067.4 (Transmembrane protein 151 homolog)

Genes expressed here: enriched, WBPaper00061340 (190):
T05B9.2, egl-6, tba-9, tmem-218, F07A11.1, tent-5, T23F2.3, gpr-158, F53G12.4, arrd-16, T14B4.8, flp-25, hrg-11.4, C18D4.6, ZC443.2, srb-5, F47D12.7, F45E1.1, clec-153, C43H6.6, unc-41, ZK813.5, lron-3, K10C8.4, nhr-183,
nssp-53, Y38E10A.28, nlp-40, F59G1.4, calf-1, ccep-290, xbx-4, pghm-1, Y102A11A.9, tmem-107, K08F8.7, rgs-6, unc-58, paf-2, nssp-24, F16C3.1, seb-3, srh-28, nssp-7, nphp-2, mks-2, Y50E8A.5, ubql-1, F46G11.4, T05H4.3,
ncx-5, F56F10.2, egl-21, cam-1, Y53G8AM.4, T02G5.3, Y105E8A.32, F32B5.1, F53B1.3, zmp-5, trp-4, tag-68, eva-1, F32H2.7, tyra-3, pitp-1, hum-2, agr-1, ttr-3, R07E5.17, che-12, scpl-1, nssp-20, pnc-1, hil-7,
cysl-1, F36H9.7, nssp-71, bbln-1, Y116A8C.29, F41E7.9, R02E12.4, iglr-3, C08G9.1, D2085.7, F58H1.5, F58A6.2, C04A11.1, tba-6, T19C3.3, lgc-47, R01H2.8, marc-3, C50F4.9, npr-27, ZK813.4, frm-8, T27E4.7, W05H12.1, tpan-1,
C08D8.7, C35E7.11, nhr-230, flp-27, F22B5.4, ent-7, pkc-2, her-1, dsl-4, fipr-5, cls-1, mks-1, F16C3.2, tmem-17, gst-40, rig-3, C44B11.6, grd-12, dnj-25, mec-9, pgp-9, zig-8, C27A2.8, tmem-231, cla-1,
lron-13, ugt-50, C44B11.1, Y32H12A.6, twk-9, ZC404.16, mks-6, D2007.2, C05E11.3, mksr-2, mksr-1, aqp-12, pgal-1, marc-5, nssp-32, K01B6.4, nssp-60, ric-19, ceph-41, T19C4.5, R05G6.5, rbf-1, tiam-1, arl-3, unc-2,
Y17D7B.10, tctn-1, Y50C1A.2, spi-2, dhhc-11, C10A4.3, npr-12, dyla-1, R07A4.2, cdh-9, F39H12.3, ZC581.3, fbxa-54, F01E11.3, T10B5.4, cbp-3, klp-13, cfap-20, xbx-1, unc-1, ZC581.10, pho-4, C31H5.5, mfsd-6, F41C3.7,
molo-1, F48E3.9, W10G6.6, nhr-194, K11H12.7, acr-24, snt-5, rimb-1, tbc-7, cnc-6, rab-3, Y113G7A.16, cutl-23, F48E3.2, nlp-53

Genes expressed here: enriched, WBPaper00065841 (94):
add-1 amt-3 aqp-6 arcp-1 arrd-15 asd-2 atic-1 best-23 C05E11.6 C38C5.1 C45G9.11 C48E7.6 C50B8.5 cah-2 cat-6 chtb-1 D1081.6 del-3 die-1 dyc-1 dyf-11 dyf-2 dyf-5 egl-23 egl-43
F10E9.1 F38G1.3 F40F8.5 F45H10.5 F55D10.4 F56C4.1 fbxa-137 fbxc-41 fkh-8 flp-18 frpr-9 gbb-1 glb-29 glc-2 gnrr-7 H42K12.3 ift-74 inso-1 inx-19 ist-1 K10C2.2 kcnl-1 kin-32 lgc-10 lgc-9
lin-25 lips-1 lurp-1 maph-9 mapk-15 med-2 moma-1 nca-2 nlp-45 npr-3 npr-30 nspf-3 nssp-13 nssp-33 nssp-67 nssp-72 nssp-82 picc-1 pmr-1 ptp-8 R10H1.1 set-11 shc-2 smd-1 srsx-6
srsx-7 srx-123 str-162 sym-2 T01C1.4 T05F1.15 T05F1.7 T08G11.3 T19D7.5 T21B4.15 T25B9.3 tbb-4 tbc-8 wht-3 Y113G7B.11 Y11D7A.8 Y64G10A.7 Y65A5A.1 Y71H2AL.2
